Transcription factor: NFYC (nuclear transcription factor Y subunit gamma)
Species: Homo sapiens
Database: ChEA3 tissue library, colon
Content: genes co-expressed with the factor in samples of this tissue

Co-expressed genes (300):
DNAJC4, TMEM175, STXBP2, TRAPPC14, GGA3, RGS10, TBC1D10A, TCHP, ZC3H3, USF1, SGF29, RABGGTA, MRPL34, CYTH1, GMIP, UBXN11, RANBP3, MED25, PRMT2, REEP4, BORCS8-MEF2B, COG1, GNG5, RAD23A, ARAF,
HCST, TRABD, MED16, SPSB3, GALT, RPS28, PPDPF, PRCC, CPSF7, SCML4, RNASEK, PFN1, CLPTM1, COLQ, BABAM1, DCAF15, CAPZB, UBASH3A, STARD5, PANK4, TMEM222, SGSM3, SLC75A1, SLC35A4, CDK2AP2,
GRB2, FERMT3, CARD19, SUPT7L, TMEM143, ELL, GOLGA7, MAEA, NDUFB10, ZFPL1, CISH, STK11IP, CCDC61, C1orf162, ZBTB17, FBXO46, ZDHHC12, TRPT1, COPE, MSRB1, CCDC159, PIAS4, NRF1, ABHD14B, STAC3,
FAM110A, SPIB, SIRT7, DHX16, ATAT1, ATP6V0D1, RNF122, B3GNT8, ATP23, C20orf96, DOK1, ZNF775, ATP6V0C, MIF4GD, TRAPPC1, KXD1, PLPBP, TMUB1, STX5, WDR83OS, DCAKD, TBP, HSBP1L1, PISD, MRPL43,
PPOX, NDUFA3, B3GAT3, HCFC1R1, TAB1, RBX1, CIAO3, PMF1, EWSR1, C14orf93, RNF5, ASCC2, COMMD7, CHMP6, USB1, SNU13, BAD, RAB11B, AUP1, TP53I13, NDUFA11, KCTD13, FASLG, SHKBP1, NDUFB4,
NMUR1, BACC1, UBA7, MTG1, TPP1, TMIGD2, CARD16, SNAPC2, RPP25L, NPRL2, RNF25, XRCC1, WASH3P, TIPE2, HOXA3, ANKMY1, CYBA, NDUFA7, RDH5, OST4, EIF1B, TRIP4, UBL7, NDUFB11, ZSCAN18,
ZNF672, CNKSR1, ZNF692, STRADA, ZNF767P, MRPL2, BIN3, EIF4EBP3, JOSD2, TMEM134, NDUFS3, IGFLR1, RP5-874C20.8, NPL, NCF4, TWF2, ADIPOR1, RP11-20I23.3, SF3A2, MAP1LC3A, PGAP2, NRROS, OXNAD1, CCL15-CCL14, DEDD2,
RNPC3, F8A3, PHF12, STK16, ZNF706, SH2D1A, BOLA3, SUGP1, EXOSC5, METTL26, TEPSIN, ATOH1, PYROXD2, IP6K2, SUCLG1, GLI4, MTMR14, RP11-77K12.1, DDX49, C1orf210, C9orf152, RUSC1, GAPT, USP30, PEX16,
SCAMP2, DCAF6, ZNF282, ZNF576, C19orf53, TMEM72, NDUFB6, CDPF1, ECSIT, LAMTOR1, SCAF1, BRK1, LMF1, PLD4, NDUFA10, RNASE6, ACBD4, CYTIP, TREX1, UBA52, PIK3R2, ANO7L1, TAPBP, FSAF1, PIN1,
POLDIP3, CXCL14, LYPLA2, TRMT1, SLC61A1, TFCP2, IL10RB, ZNF341, ATF1, DPM3, ZNF606, POLR2I, MAPK7, ITM2A, AC011513.3, C6orf136, SUPT3H, PRR15L, ABHD8, IQSEC2, TOP3A, TMSB4XP4, NFKBIB, DENND2D, TECR,
MSL2, AC104532.2, FHOD1, ZBTB45, N4BP2L1, MIEN1, PRR5, BBS1, PYCARD, RP11-244H3.4, PTRHD1, MRPS11, FKBP2, MUS81, SLC29A3, TMEM69, FCHSD1, JPT1, SIRPG, CEACAM3, C14orf119, RANBP10, CDK9, CH507-9B2.1, VAMP1,
MAPKAPK3, SIDT1, SH2B1, CAPN13, NPHP3-ACAD11, GRAP2, NAA16, UBE2L3, GTF3C5, PMF1-BGLAP, CNPY3, TAPBPL, UBE2L5, AC241585.1, TSTD1, RP11-80H5.5, ZNF687, RANGRF, ZNF580, NDUFA12, NELFE, PHF11, CUX1, SSH3, NDUFC2-KCTD14
